GO term: propanoate transmembrane transport
Species: Gallus gallus
Database: Gene Ontology annotations
Description: The directed movement of propionate into, out of or within a cell, or between cells, by means of some agent such as a transporter or pore.
Identifier: GO:0015730
Synonyms: propionate transport
Parent terms: is a short-chain fatty acid transmembrane transport
Aspect: biological process
Evidence codes: IBA biological aspect of ancestor; IEA electronic annotation

Genes annotated directly (1):
- SLC5A8 (solute carrier family 5 member 8): involved in, IBA; IEA
